Set: mrna splicing, via spliceosome
Species: Homo sapiens
Database: Harmonizome dataset GO Biological Process Annotations 2015
Description: The joining together of exons from one or more primary transcripts of messenger RNA (mRNA) and the excision of intron sequences, via a spliceosomal mechanism, so that mRNA consisting only of the joined exons is produced. (Gene Ontology, GO_0000398)
Link: http://amigo.geneontology.org/amigo/term/GO:0000398
Set type: biological process

Genes (186):
GPATCH1 SMC1A PRPF4 POLR2A SRRM2 TFIP11 FRG1 ALYREF SLU7 SRSF9 GTF2F2 SNRNP40 SF3B6 DDX39B UPF3B HNRNPA1 WDR83 PRPF8 PPIL3 CSTF3 EFTUD2 DHX8 ESS2 SF3B2 SNRPA1
USP49 MAGOH SRSF3 PABPC1 SF3B3 POLR2L GEMIN7 SRSF4 UBL5 CLP1 DDX5 PRPF31 POLR2H CD2BP2 HNRNPA0 SNRNP200 AQR POLR2K PRP4K CWC22 LSM6 HNRNPK DNAJC8 DHX35 CRNKL1
SRSF1 HNRNPH2 NCBP2 HNRNPC CELF3 RBM8A CDC40 DHX38 POLR2B U2AF2 CWC15 MBNL1 HNRNPA3 PPIL1 SNRPD2 HNRNPH1 CACTIN LSM3 HNRNPD SF3A1 SNRPB2 SNW1 SF3B4 SART1 PCBP2
DHX32 ZRSR2 HNRNPUL1 POLR2D DQX1 DDX39A PAPOLB PRPF3 DCPS PLRG1 HSPA8 BCAS2 GEMIN6 HNRNPH3 HNRNPM TRA2A CELF4 HNRNPA2B1 MTREX PHF5A SNRPE BUD31 HNRNPA1L2 TRA2B SYF2
SRSF2 SYNCRIP POLR2E POLR2J PPIH PRPF19 BUD13 PQBP1 GEMIN5 CSTF1 DDX41 NOVA1 CSTF2 CPSF1 SF1 DDX23 SRRM1 HNRNPU DHX16 CDK13 PCBP1 SRSF10 RBM5 SNRPD3 SUGP1
NUDT21 LSM2 SRSF7 PAPOLA SRSF5 RALY DBR1 CWC27 HNRNPR SRSF11 PPIE SART3 LSM8 SNRPB RBM22 POLR2F HNRNPL GTF2F1 POLR2C PRPF6 HNRNPF PPWD1 NCBP1 EIF4A3 RNPS1
POLR2G RBM17 PTBP1 PNN CPSF3 POLR2I DHX9 SF3A3 RSRC1 WBP4 ZCCHC8 SF3A2 XAB2 SNRPD1 SF3B1 SF3B5 CCAR1 YBX1 PABPN1 SNRPF SRSF6 PCF11 SNRPA SNRNP70 CPSF2
SNU13 CDC5L CPSF7 TXNL4A CTNNBL1 SNRPC RBMX DHX15 SFPQ SNRPG FUS
